Organism: Homo sapiens
Source: ChEA3 tissue library, circulatory
Content: genes co-expressed with the factor in samples of this tissue

Co-expressed genes (300):
HIGD1AP3 ZAR1L CTD-2006C1.13 EFCAB14P1 RP3-477M7.5 MRPL40P1 RP11-834C11.12 RP11-178C3.1 C1DP4 RP11-790I12.6 RP11-589N15.1 MTCO2P33 LAIR2 NRN1L CYCSP43 SETP7 GARIN4 TRAJ4 PTP4A1P5 RP11-618I10.3 RP11-704M14.2 RP11-164O23.5 TMPRSS11CP H2BC2P TMPOP1
GPR55 RPSAP73 FCGR1CP RP11-622A1.1 CTD-2200P10.3 TRAV5 SULT6B1 RP11-63A23.2 SMIM11P1 RP11-190C22.1 BAAT RP11-829H16.1 GFI1 SUGT1P2 EMX1 RP11-158I9.1 KLF3P1 CYCSP1 RP11-791G16.5 NDUFB9P1 TPSD1 GS1-115M3.4 CTD-2057J6.2 GOLGA8F RP11-141C7.5
RPL21P24 RP11-14K2.1 OR10AA1P RPL17P11 FRMD8P1 CTD-2647E9.1 HIGD1AP14 EIF4E2P2 RPS29P12 RPL37P10 RPL31P9 MYBPC2 AC004920.2 CYCSP30 DPPA5P1 CYCSP44 TMPRSS11A AGGF1P6 GPR19 CTD-2309H9.4 RP11-561N12.2 FOXE1 CCL8 HMGN2P9 SSX5
CNBD2 RP11-102M11.1 OR4F13P GPATCH11P1 BARX1 RPL39P28 TMEM114 FADS2B C1GALT1P1 NDUFS5P3 KLF2P1 RP11-420K14.1 AC074338.4 HMGB3P18 RP6-22P16.1 RP11-331H13.1 MRPS18CP4 RPL21P122 C19orf38 NCF1B CTD-2353N24.1 RP11-366M4.17 CPA3 GOLGA8G RPS19P1
SH3GL3 TRBJ2-1 NEURL1 RP11-156G14.6 RPL37P2 AC009362.2 AL132640.1 RP13-198D9.4 RPL37P1 ZNF735 XTBD1P2 RPS19P3 CRLF2 HMGN2P34 ITIH4 RP11-1217F2.1 RP11-68I18.2 CLPS RPL13AP RP11-402P6.6 AC007325.1 RP11-446P9.1 AC025750.5 AC092651.1 CTC-470C15.1
OR2T11 AGGF1P9 TRAJ32 SMIM35 RPL30P11 FCF1P7 RP11-820K3.3 RPL39P33 SDR42E2 SKAP1 RPS26P43 CST5 RP13-444K19.1 HIGD1AP12 NDUFB4P12 MTCO3P8 RP11-366M4.15 AC006042.8 FAM238A RP4-799P18.5 RPS15AP1 CTD-2509G16.1 RPS15AP18 CTD-2299I21.1 SNRPEP5
EIF3KP3 RP11-268I9.4 RPL31P7 WNT10B CICP12 RPL31P12 AOC1 CTD-3066C23.1 HCG4P11 CTC-398G3.1 LYSMD2 RP4-814D15.2 FFAR1 ILDR1 RP11-410C4.1 EIF1P1 CYCSP28 DIRC3 TCHH RP5-1174J21.1 LGALS7B GZMA RP1-273G13.2 HMGB1P19 ASGR2
CEACAM4 HMGN2P24 RP11-457M11.6 H3P36 ZNF569 CYB5AP4 AF241726.2 RNF43 ARL6IP1P2 RPL18AP15 RP11-1094M14.7 C1DP3 RP5-1118D24.2 SLC18A2 RP11-214O14.1 RP11-174N3.4 POLR3GP1 AC068044.1 SLC39A5 RP11-78H18.2 RP5-882O7.1 RP11-480N24.4 GPR42 UBE2V1P3 SRRM1P3
TERB1 C1DP2 RPL23AP38 TTLL10 IFITM8P ZNF679 FAM178B AL049794.1 FAM133CP TRAJ50 AC007389.2 BNIP3P1 CYP21A2 RP5-828K20.1 PNRC2P1 CHMP4BP1 RPL35P6 RPL23AP16 ZNF17 SYTL3 RP5-875O13.6 AURKAP1 MED28P4 RP11-388B24.4 TEKT3
RPL31P28 RPS20P1 RPS15AP17 RP11-699A7.1 LAMTOR3P2 EIF4A1P12 AC108059.2 TMSB4XP2 RP11-973N13.5 BIK RP5-1099D15.1 AC007906.1 VSIG1 ZMYND15 RPS17P14 TRGV4 ATP5PDP2 FTH1P22 ATP5MKP1 CIRSR FUT3 EIF1P6 RPS27P20 WNT10A PAEP
RP11-76H14.2 FAT2 IL2 RP11-142L4.2 RP11-158D2.1 NDUFB9P2 RP11-3K24.2 RP11-15P13.1 RP11-10F11.4 MS4A2 AL355480.4 ELOCP33 A1CF RPL34P18 PCDHB15 LAG3 AC007679.4 AC093142.2 RP11-96L14.7 BP-2168N6.3 CYCSP20 RP11-302F12.4 RP11-443I9.1 RP11-402J6.3 RPL23AP19
RPL31P35 PCDHB10 KRT42P AC098831.4 CLNK ZDHHC11B NIFKP1 CH17-385C13.2 HMGN2P10 GLS2 NOXO1 CALM1P2 AC139085.2 ELOCP29 MIA MIOX HMGN2P30 RPS15AP9 LINC03040 PVRIG FBXO16 CTD-3105H18.5 FASLG FOXI3 MORF4L1P5

Transcription factor: FOXH1 (forkhead box H1)
